Disease: xanthinuria
Species: Xenopus tropicalis
Database: Alliance of Genome Resources disease annotations
Description: A purine-pyrimidine metabolic disorder characterized by deficiency of xanthine oxidase, resulting in excretion of large amounts of xanthine in the urine and the formation of xanthine stones.
Identifier: DOID:0060236
Synonyms: classic xanthinuria; deficiency of xanthine oxidase; hereditary xanthinuria; xanthine dehydrogenase deficiency; xanthine oxidase deficiency; XDH deficiency
Parent terms: is a autosomal recessive disease; is a purine-pyrimidine metabolic disorder
Child terms with annotated genes: xanthinuria type I (1); xanthinuria type II (1)
Evidence codes: IEA electronic annotation

Associated genes (4):
- aox1 (aldehyde oxidase 1): implicated via orthology, IEA based on ry (Dme)
- aox3 (aldehyde oxidase 3): implicated via orthology, IEA based on ry (Dme)
- xdh (xanthine dehydrogenase): implicated via orthology, IEA based on ry (Dme)
- aox2 (aldehyde oxidase 2): implicated via orthology, IEA based on ry (Dme)

Further genes annotated to more specific terms (1):
mocos
